# tRNA (guanine-N2-)-methyltransferase activity (GO:0004809)

Organism: Homo sapiens
Source: miEAA, GO Annotations indirect mature

microRNAs (28):
hsa-miR-5584-5p, hsa-miR-23a-3p, hsa-miR-6086, hsa-miR-26b-5p, hsa-let-7b-5p, hsa-miR-6822-5p, hsa-miR-16-5p, hsa-miR-4438, hsa-miR-655-5p, hsa-miR-627-3p, hsa-miR-548al, hsa-miR-4445-3p, hsa-miR-615-3p, hsa-miR-155-5p, hsa-miR-7151-3p, hsa-miR-23b-3p, hsa-miR-93-3p, hsa-miR-9500, hsa-miR-6750-5p, hsa-miR-23c, hsa-miR-2355-5p, hsa-miR-3924, hsa-miR-3119, hsa-miR-125b-5p, hsa-miR-377-5p,
hsa-miR-130a-5p, hsa-miR-3185, hsa-miR-4470
